Organism: Homo sapiens
Source: Enrichr library Rare Diseases GeneRIF ARCHS4 Predictions
Set type: genes associated with a disease
Resource: https://www.ncbi.nlm.nih.gov/gene/about-generif

Genes (200):
ABCA6, ABCA8, ABI3BP, ADAM33, ADAMTS2, ADAMTSL1, ADGRA2, AFAP1, AFF4, AHNAK, ARHGAP31, ARHGAP35, ARHGEF12, ARHGEF17, ATP2B4, ATP9B, BGN, BLTP1, BMP1, BMPR2, C1R, CACNA1C, CALD1, CALHM5, CAVIN1,
CCDC80, CD248, CDC42BPB, CDH11, CFLAR, CLIC4, CLMP, COL12A1, COL16A1, COL1A1, COL1A2, COL3A1, COL4A2, COL5A1, COL5A2, COL6A1, COL6A2, COL6A3, CRIM1, CSRP1, CTIF, DCHS1, DDR2, DENND2B, DKK3,
DLC1, DNAJC10, DOCK1, DST, EFEMP2, EHD2, ELN, EMILIN1, EPAS1, EPG5, EVC, EXOC6B, FAM241A, FAT4, FBLN2, FBLN5, FBN1, FERMT2, FKBP9, FNDC3B, FRK, FSTL1, GAS6, H6PD, HECTD4,
HEG1, HSPG2, HTRA1, IL6ST, INTS3, INTU, IRAG1, ITGA11, ITGB1, ITGBL1, JCAD, KANK2, KCTD12, KIAA1328, KIF13A, KIRREL1, LAMA2, LAMA4, LAMB1, LAMB2, LAMC1, LIMS2, LMO7, LOXL2, LPAR1,
LPP, LRP1, LTBP1, LTBP2, LTBP3, MACF1, MAP4, MICAL2, MICAL3, MIPOL1, MMP2, MPRIP, MRC2, MTCL2, MXRA7, MXRA8, MYL9, MYLK, NDST1, NEK7, NFAT5, NFIC, NID1, NID2, NOTCH2,
NTN4, PALLD, PALM2AKAP2, PARVA, PCOLCE, PDE4DIP, PDGFRB, PDLIM5, PEAK1, PGM5, PHLDB1, PKD2, PPFIBP1, PPP1R12B, PRRX1, PTK7, PTPN14, PTPN21, PTPRB, PTPRM, PXDN, RAB11FIP5, RABGAP1, RBMS2, RECK,
RPAP2, RPS6KA2, SAMD4A, SASH1, SBF2, SECISBP2L, SERPINH1, SH3PXD2A, SIK2, SLC12A4, SLIT3, SNX33, SORBS1, SPARC, SPTAN1, SPTBN1, SSC5D, SSH1, STARD13, STARD9, SZT2, TACC1, TAGLN, TANC1, TEAD1,
TGFBR2, THSD4, TIMP2, TJP1, TLN1, TMTC1, TNS1, TNS2, TNS3, TRIO, TRIP12, TSPAN9, UTRN, VASN, VGLL3, VPS13D, WDFY3, WNK1, WTIP, ZBTB47, ZC3H7B, ZCCHC24, ZFYVE26, ZHX3, ZSWIM8

Set: Weber syndrome
